D-lactate dehydrogenase (cytochrome) activity
Dictyostelium discoideum, Gene Ontology annotations

Catalysis of the reaction: (R)-lactate + 2 [Fe(III)cytochrome c] = 2 [Fe(II)cytochrome c] + 2 H+ + pyruvate.

Identifier: GO:0004458
Synonyms: (R)-lactate:ferricytochrome-c 2-oxidoreductase activity
Parent terms: is a oxidoreductase activity, acting on the CH-OH group of donors, cytochrome as acceptor; is a D-lactate dehydrogenase activity
Aspect: molecular function
Evidence codes: IBA biological aspect of ancestor; ISS sequence or structural similarity

Genes annotated directly (1):
- DDB_G0270806 (hypothetical protein): enables, ISS; IBA
